Set: enhancer binding (GO:0035326)
Species: Caenorhabditis elegans
Database: WormEnrichr library GO Molecular Function AutoRIF
Set type: genes linked to the term through PubMed papers that mention both

Genes (72):
- aak-2 (5'-AMP-activated protein kinase catalytic subunit alpha-2)
- aex-3 (MAP kinase-activating death domain protein)
- alfa-1 (ALS/FTD Associated gene homolog)
- bed-3 (Zinc finger BED domain-containing protein 3)
- blmp-1 (B lymphocyte-induced maturation protein 1 homolog)
- cebp-1 (CCAAT/enhancer-binding protein homolog 1)
- cebp-2 (CCAAT/enhancer-binding protein homolog 2)
- ceh-14 (LIM/homeobox protein ceh-14)
- daf-16 (Forkhead box protein O)
- daf-2 (Insulin-like receptor subunit beta;Protein kinase domain-containing protein;receptor protein-tyrosine kinase)
- dkf-1 (Serine/threonine-protein kinase dkf-1)
- dlk-1 (Mitogen-activated protein kinase kinase kinase dlk-1)
- ech-1.1 (Trifunctional enzyme subunit alpha, mitochondrial)
- egl-43 (Zinc finger protein egl-43)
- egl-46 (Transcription factor egl-46)
- elt-2 (Transcription factor elt-2)
- elt-4 (putative transcription factor elt-4)
- elt-6 (Transcription factor elt-6)
- elt-7 (Transcription factor elt-7)
- end-1 (GATA-type domain-containing protein)
- end-3 (GATA-type domain-containing protein)
- epg-7 (Autophagy-related protein 11 C-terminal domain-containing protein)
- ets-4 (Transcription factor ets-4)
- fat-5 (Delta(9)-fatty-acid desaturase fat-5)
- fax-1 (Nuclear hormone receptor family member fax-1)
- fkh-9 (Forkhead transcription factor fkh-9)
- fsn-1 (F-box/SPRY domain-containing protein 1)
- ftn-1 (Ferritin)
- ftn-2 (Ferritin)
- hif-1 (Hypoxia-inducible factor 1;PAS domain-containing protein)
- hlh-30 (Helix-loop-helix protein 30)
- ida-1 (Receptor-type tyrosine-protein phosphatase-like ida-1)
- ins-18 (INSulin related)
- kri-1 (FERM domain-containing protein)
- lag-1 (Suppressor of hairless protein homolog)
- lag-2 (Protein lag-2)
- let-363 (Target of rapamycin homolog)
- lgg-1 (Protein lgg-1)
- lig-4 (DNA ligase IV)
- lim-7 (LIM/homeobox protein lim-7)
- lin-11 (Protein lin-11)
- lin-12 (lin-12/Notch intracellular domain)
- lin-26 (Transcription factor lin-26)
- lin-3 (EGF-like domain-containing protein;Protein lin-3)
- lin-39 (Homeobox protein lin-39)
- mab-3 (Protein male abnormal 3)
- nhr-25 (Nuclear hormone receptor family member nhr-25)
- nhr-43 (Nuclear hormone receptor family member nhr-43)
- nhr-49 (NR LBD domain-containing protein;Nuclear hormone receptor family member nhr-49)
- nhr-67 (Nuclear hormone receptor family member nhr-67)
- nipi-3 (Protein nipi-3)
- nmr-1 (LITAF domain-containing protein)
- pdr-1 (E3 ubiquitin-protein ligase parkin;RBR-type E3 ubiquitin transferase;Ubiquitin-like domain-containing protein)
- pmk-1 (Mitogen-activated protein kinase pmk-1)
- rab-3 (Ras-related protein Rab-3)
- rab-5 (small monomeric GTPase)
- rbr-2 (Lysine-specific demethylase rbr-2)
- rpm-1 (E3 ubiquitin-protein ligase rpm-1)
- smf-3 (NRAMP-like transporter smf-3)
- snr-3 (Sm domain-containing protein;putative small nuclear ribonucleoprotein Sm D1)
- svh-2 (Tyrosine-protein kinase receptor svh-2)
- tbx-9 (T-box transcription factor tbx-9)
- tni-3 (Troponin I 3)
- twk-16 (Potassium channel domain-containing protein)
- unc-27 (Troponin I 2)
- unc-31 (Calcium-dependent secretion activator)
- unc-5 (Netrin receptor unc-5)
- unc-6 (Netrin unc-6)
- unc-64 (Syntaxin-1A homolog)
- vit-2 (Vitellogenin-2)
- zip-2 (Transcription factor zip-2)
- ztf-17 (Zinc finger transcription factor family protein 17)
